# notochord morphogenesis

Organism: Homo sapiens
Source: miEAA, miRPathDB GO Biological process mature

microRNAs (3):
- hsa-miR-200c-3p
- hsa-miR-3660
- hsa-miR-4526
